Disease: Hypoplastic vertebral bodies
Species: Homo sapiens
Database: DisGeNET, all sources
UMLS: C1863353
Class: Finding

Score 0.1 to 0.3 (11):
GLB1, INPPL1, LBR, PDE4D, PRKAR1A, POLR3A, SLC35D1, SLC29A3, FUZ, VANGL1, SUMF1
